# Abnormal caudate nucleus morphology

Organism: Homo sapiens
Source: Human Phenotype Ontology gene annotations

Any structural abnormality of the caudate nucleus.

Genes with this phenotype in their diseases (7):
- GCDH (glutaryl-CoA dehydrogenase): Glutaryl-CoA dehydrogenase deficiency (ORPHA:25, frequent)
- TUBB2B (tubulin beta 2B class IIb): Polymicrogyria due to TUBB2B mutation (ORPHA:300573, occasional)
- DCX (doublecortin): Lissencephaly type 1 due to doublecortin gene mutation (ORPHA:2148, occasional)
- FTL (ferritin light chain): Neuroferritinopathy (ORPHA:157846, frequent)
- COASY (Coenzyme A synthase): COASY protein-associated neurodegeneration (ORPHA:397725, very frequent)
- FOXP2 (forkhead box P2): Isolated childhood apraxia of speech (ORPHA:209908, occasional)
- ATP13A2 (ATPase cation transporting 13A2): CLN12 disease (ORPHA:314632, occasional)

Further genes annotated to more specific terms (18):
NDUFAF5 OPHN1 JPH3 ASNS TYROBP NUP54 LONP1 NEK1 MT-ATP6 VPS13A TIMM8A HTT NUP62 TUBB3 SLC2A3 TREM2 ADAR BSCL2

Identifier: HP:0002339
Synonyms: Abnormality of the caudate nucleus
Parent terms: is a Abnormal corpus striatum morphology
Child terms with annotated genes: Atrophy/Degeneration involving the caudate nucleus (19); Fusion of the caudate and putamen (1)
